oxytocin receptor activity
Bos taurus, Gene Ontology annotations

Combining with oxytocin to initiate a change in cell activity.

Identifier: GO:0004990
Parent terms: is a G protein-coupled peptide receptor activity
Aspect: molecular function
Evidence codes: IBA biological aspect of ancestor; IEA electronic annotation; ISS sequence or structural similarity

Genes annotated directly (1):
- OXTR (oxytocin receptor): enables, IEA; ISS; IBA
